Transcription factor: MEIS2 (Meis homeobox 2)
Species: Homo sapiens
Database: ChEA3 tissue library, pancreas
Content: genes co-expressed with the factor in samples of this tissue

Co-expressed genes (300):
PAX6 RTN1 HS6ST3 UNC79 MYO3A GALNT8 MTUS2 SNAP91 AP3B2 SCG3 PLCXD3 TMOD2 MAN1C1 FMN2 GAD2 ST8SIA3 PDE8B PDE4DIP RASGRF1 ELAPOR1 ANKH NRCAM INA GNG4 EPB41L3
CACNA1D SYT7 SNX29 ELAVL4 VPS37A KIF5C SLC4A8 MAP6 SH3GL2 PARM1 DIRAS2 GRIA2 NOL4 TRPM3 DLG2 KCNMA1 MAFB CALM1 RCAN2 TRIM2 APH1B NFASC CPNE4 C14orf132 UBE2QL1
JAKMIP2 PGR TRIM9 SVOP TMEM179 ERO1B TMEM196 SLC4A10 PCSK2 MAPK10 SLC16A9 PLAGL1 DACH1 FOXP2 MYT1 WSCD2 PGBD5 CACNA2D2 KCNK16 ISL1 UNC13A SNAP25 SLC30A8 LONRF2 SYBU
EDARADD GRIA4 CIROZ HMGCLL1 VWA5A MTMR7 FAR2P2 SYN1 ESRRG CHRNB2 KCNJ11 LINGO2 GPR158 RAB3C CHST9 SLC7A8 RCAN3 HOOK1 SLC25A53 STXBP1 CD200 LRRTM3 SGSM1 CNTN4 MAFA
ABCC8 CYP4V2 STMN2 SMAD9 UCHL1 GLP1R KLHL42 RAB9B DIP2C ADCY1 HCFC2 ENPP2 ACVR1C CERKL PAK3 MXRA7 EPM2AIP1 MAP2 SERTAD4BP GRM4 SEMA6D CADPS CYP2U1 SPTB SLC25A34
LDLRAP1 UCN3 SESN1 GABRB3 RUNDC3A KLHDC8A FRRS1L SCGN SEZ6 TTC39A KCNK3 SCG2 CSRNP3 ICA1L SLC6A17 SIK2 SLC16A12 MGAT4A HADH CRMP1 SYT13 TSHZ1 NRXN1 APC DOCK3
MICU3 ENTPD3 ATP6V1B2 PREPL ARHGEF9 CASR SYT11 B3GALT2 RGS9 GDAP1 STXBP5L G6PC2 KIF3A GNAO1 PNMA2 ROBO2 NAP1L5 NBEA NKX6-1 CDH22 TUSC3 SYP TERF2IP CAMK2B PTGDR2
IQSEC3 ANKRD34C RGS7 RIMKLA TUNAR PTPRN TMEM178B CPLX2 SSTR3 TMX4 LIMCH1 TMEM59 SGCB PEG3 NCAM1 RAB3IP FAM174B PAPSS2 ATP9A ABAT ACLY ABCA5 PHYHIPL GNG2 STXBP5
VWDE KIF21A TTC8 APBA1 SUSD4 TMEM63C TSPAN7 TRIQK MAGI2 LRRC4 FRY KCNMB2 TMEM132B BACE1 ARMCX4 KIAA0319 MARK1 BEX1 FNDC3A SLC43A2 FGF12 SLC17A6 DUSP26 SDC2 TSPYL5
SIM1 NUDT9 TCEAL2 FOXO1 LONP2 UBXN4 CACNA1B TMCC3 MAN1A1 MAP3K15 ATP6V0A1 RGS17 NEXMIF SV2A RAB3B BMP5 SSTR1 RTL5 KCNC1 SEC11C AC026369.1 KIRREL3 TPD52 NEBL DNAJC6
PRUNE2 RNF180 LRFN2 ETFDH GOLGA7B TCERG1L KIF5A SEPTIN3 CTNNA2 FAM135A NUCB2 FAM222A GAS2 TM2D3 NLGN1 CNRIP1 ENAM MAP1B SEMA5A SYT4 FFAR1 SLC8A2 DZIP3 MAPRE3 ETV1
PDX1 TNR FUCA1 SYT17 TXNDC15 HEPACAM2 DYNC1I1 NAP1L3 GJD2 SERTM1 BSN TMED8 CERK RADX HTR1F NEURL1 PTPRN2 IDS AC010980.2 RUFY3 CHN1 ADCYAP1 RIC3 VWA7 NR3C2
